Organism: Homo sapiens
Source: DisGeNET, curated associations
Class: Disease or Syndrome

Associated genes (29):
- HLA-B (major histocompatibility complex, class I, B): score 0.50; CTD; 9 papers
- HLA-A (major histocompatibility complex, class I, A): score 0.40; CTD; 0 papers
- HLA-C (major histocompatibility complex, class I, C): score 0.39; CTD; 1 papers
- IFNG (interferon gamma): score 0.33; CTD; 1 papers
- PTGER3 (prostaglandin E receptor 3): score 0.32; CTD; 1 papers
- NOS2 (nitric oxide synthase 2): score 0.31; CTD; 1 papers
- PARP1 (poly(ADP-ribose) polymerase 1): score 0.30; CTD; 1 papers
- ALB (albumin): score 0.30; CTD; 1 papers
- CAV1 (caveolin 1): score 0.30; CTD; 1 papers
- CSF3 (colony stimulating factor 3): score 0.30; CTD; 1 papers
- CTNNB1 (catenin beta 1): score 0.30; CTD; 1 papers
- EP300 (EP300 lysine acetyltransferase): score 0.30; CTD; 1 papers
- IFNA2 (interferon alpha 2): score 0.30; CTD; 1 papers
- MIF (macrophage migration inhibitory factor): score 0.30; CTD; 1 papers
- NEDD4 (NEDD4 E3 ubiquitin protein ligase): score 0.30; CTD; 1 papers
- NUCB1 (nucleobindin 1): score 0.30; CTD; 1 papers
- PML (PML nuclear body scaffold): score 0.30; CTD; 1 papers
- PSMC5 (proteasome 26S subunit, ATPase 5): score 0.30; CTD; 1 papers
- PTGIS (prostaglandin I2 synthase): score 0.30; CTD; 1 papers
- RB1 (RB transcriptional corepressor 1): score 0.30; CTD; 1 papers
- VCP (valosin containing protein): score 0.30; CTD; 1 papers
- CUL4A (cullin 4A): score 0.30; CTD; 1 papers
- CUL1 (cullin 1): score 0.30; CTD; 1 papers
- ELMO1 (engulfment and cell motility 1): score 0.30; CTD; 1 papers
- RBX1 (ring-box 1): score 0.30; CTD; 1 papers
- CELF2 (CUGBP Elav-like family member 2): score 0.30; CTD; 1 papers
- COPS5 (COP9 signalosome subunit 5): score 0.30; CTD; 1 papers
- FBXO6 (F-box protein 6): score 0.30; CTD; 1 papers
- DERL1 (derlin 1): score 0.30; CTD; 1 papers

Disease: Toxic Epidermal Necrolysis
UMLS: C0014518
